Regulator: SNAPC4 (small nuclear RNA activating complex polypeptide 4)
Species: Homo sapiens
Database: RegNetwork

Targets (6):
BRF2, POU2F1, SNAPC1, SNAPC2, SNAPC5, TBP
